metabolic dysfunction-associated steatotic liver disease
Homo sapiens, GenCC gene-disease validity submissions

Identifier: MONDO:0013209

Genes (1):
- PNPLA3 (patatin like domain 3, 1-acylglycerol-3-phosphate O-acyltransferase): limited (autosomal dominant, PanelApp Australia) PMID:18820647
